Organism: Mus musculus
Source: Mouse Genome Informatics, Mammalian Phenotype annotations of single-gene genotypes

Genes whose perturbation gives this phenotype (20):
- Map3k1 (mitogen-activated protein kinase kinase kinase 1): Map3k1<tm1Yxia>/Map3k1<tm1Yxia> PMID:21862560
- Cdkn1b (cyclin dependent kinase inhibitor 1B): Cdkn1b<tm1Kin>/Cdkn1b<tm1Kin> PMID:8646779
- Prph2 (peripherin 2): Prph2<Rd2>/Prph2<Rd2> PMID:3417421; Prph2<Rd2>/Prph2<+> PMID:3417421
- Crb1 (crumbs family member 1, photoreceptor morphogenesis associated): Crb1<tm1Wij>/Crb1<tm1Wij> PMID:15316081; Crb1<rd8>/Crb1<rd8> PMID:12915475
- Atoh7 (atonal bHLH transcription factor 7): Atoh7<tm1Gan>/Atoh7<tm1Gan> PMID:18321480; Atoh7<tm1.1(Ascl1)Nlbr>/Atoh7<tm1.1(Ascl1)Nlbr> PMID:23481413
- Pde6b (phosphodiesterase 6B, cGMP, rod receptor, beta polypeptide): Pde6b<rd1>/Pde6b<rd1> PMID:3417421
- Lama1 (laminin, alpha 1): Lama1<nmf223>/Lama1<nmf223> PMID:20048158
- Cbs (cystathionine beta-synthase): Cbs<tm1Unc>/Cbs<+> PMID:25016930
- Gnat2 (G protein subunit alpha transducin 2): Gnat2<m1Erica>/Gnat2<m1Erica> PMID:23580486
- Lamb2 (laminin, beta 2): Lamb2<tm1Jrs>/Lamb2<tm1Jrs> PMID:17711601
- Fkrp (fukutin related protein): Fkrp<tvrm53>/Fkrp<tvrm53> PMID:28859131
- Gpr34 (G protein-coupled receptor 34): Gpr34<tm1.1Shbg>/Gpr34<tm1.1Shbg> PMID:21097509
- Aipl1 (aryl hydrocarbon receptor-interacting protein-like 1): Aipl1<tm1Mad>/Aipl1<tm1Mad> PMID:15582159
- Adrb2 (adrenergic receptor, beta 2): Adrb2<tm1Bkk>/Adrb2<tm1Bkk> PMID:23894672
- Hes5 (hes family bHLH transcription factor 5): Hes5<tm1Fgu>/Hes5<tm1Fgu> PMID:10821751
- Neurod1 (neurogenic differentiation 1): Neurod1<tm1Jle>/Neurod1<tm1Jle> PMID:9834183
- Rs1 (retinoschisis (X-linked, juvenile) 1 (human)): Rs1<tm1.1Rom>/Y PMID:31174210; Rs1<tm2.1Rom>/Y PMID:31174210; Rs1<tm3.1Rom>/Y PMID:31174210
- Eml1 (echinoderm microtubule associated protein like 1): Eml1<tvrm360>/Eml1<tvrm360> PMID:32221352
- Syne2 (spectrin repeat containing, nuclear envelope 2): Syne2<cpfl8>/Syne2<cpfl8> PMID:26066746
- Dmd (dystrophin, muscular dystrophy): Dmd<mdx-3Cv>/Dmd<mdx-3Cv> PMID:12040037; Dmd<mdx-3Cv>/Y PMID:12040037

Phenotype: abnormal Muller cell morphology
any structural anomaly of the elongated neuroglial cells that traverse all the layers of the retina and that act as supporting elements
Identifier: MP:0005547
Synonyms: abnormal Mueller cell morphology; abnormal Muller fiber morphology; abnormal Muller fibre morphology; abnormal Muller radial cell morphology
Parent terms: is a abnormal retina morphology; is a abnormal radial glial cell morphology
